microRNA family (representative): cel-miR-254
Species: Caenorhabditis elegans
Database: TargetScan Worm 6.2
Method: predicted from conserved seed matches in 3' UTRs; 8mer sites are usually the strongest, then 7mer-m8 and 7mer-A1

Predicted targets with a conserved site (96):
ags-3, alr-1, amt-3, anat-1, arrd-21, arx-3, asd-2, ath-1, B0228.6, B0393.5, bicd-1, bus-5, C04A11.1, C30H6.9, cap-2, cbd-1, ceh-13, cgh-1, copa-1, ctr-9, cysl-1, D2005.6, D2096.6, daf-19, dcap-2,
dep-1, DH11.5, dkf-2, dpf-2, dyn-1, F01G12.6, F20G2.6, F26A1.1, F27D4.7, F42A10.7, F49E10.2, F59B10.3, fkb-1, flp-7, frpr-7, ftn-2, gldi-2, K09F5.6, lgc-31, lin-24, lite-1, M04F3.4, M110.3, max-2, mec-15,
mpz-1, mstr-1, mup-4, nck-1, ncs-3, nhr-66, nlp-8, ntl-4, pap-1, pfn-3, phg-1, plp-1, plp-2, pqn-62, protease, R02F11.3, R07B1.9, ran-1, rap-2, rgs-1, rnf-145, scl-9, seb-3, selt-1.1, slc-46A,
srap-1, sulp-4, sup-12, szy-4, T05B4.4, T24B8.4, tag-321, tbb-2, Thiolases, tsp-20, unc-1, unc-115, unc-2, wrk-1, xpo-3, Y34B4A.7, Y49G5B.1, Y53C12A.3, zfp-1, ztf-16, ztf-26
